Organism: Homo sapiens
Source: DisGeNET, all sources
Class: Disease or Syndrome

Score 0.1 to 0.3 (24):
- SOX9 (SRY-box transcription factor 9)
- BTK (Bruton tyrosine kinase)
- RUNX2 (RUNX family transcription factor 2)
- COL2A1 (collagen type II alpha 1 chain)
- COL11A1 (collagen type XI alpha 1 chain)
- COL11A2 (collagen type XI alpha 2 chain)
- EDN1 (endothelin 1)
- FLNA (filamin A)
- GNAI3 (G protein subunit alpha i3)
- NFIX (nuclear factor I X)
- PLCB4 (phospholipase C beta 4)
- SNRPB (small nuclear ribonucleoprotein polypeptides B and B1)
- TCOF1 (treacle ribosome biogenesis factor 1)
- RBM10 (RNA binding motif protein 10)
- PEX16 (peroxisomal biogenesis factor 16)
- POLR1C (RNA polymerase I and III subunit C)
- FIG4 (FIG4 phosphoinositide 5-phosphatase)
- NFASC (neurofascin)
- TGDS (TDP-glucose 4,6-dehydratase)
- POLR1D (RNA polymerase I and III subunit D)
- VAC14 (VAC14 component of PIKFYVE complex)
- ASXL3 (ASXL transcriptional regulator 3)
- RSPO2 (R-spondin 2)
- MYMK (myomaker, myoblast fusion factor)

Score below 0.1, mostly text-mined (1):
IRF6

Disease: Glossoptosis
UMLS: C0267048
